# 3'-tRNA processing endoribonuclease activity

Organism: Homo sapiens
Source: Gene Ontology annotations
Aspect: molecular function
Evidence codes: EXP inferred from experiment; IBA biological aspect of ancestor; IDA direct assay; IEA electronic annotation

Catalysis of the endonucleolytic cleavage of RNA, removing extra 3' nucleotides from tRNA precursor, generating 3' termini of tRNAs. A 3'-hydroxy group is left at the tRNA terminus and a 5'-phosphoryl group is left at the trailer molecule.

Genes annotated directly (2):
- ELAC1 (elaC ribonuclease Z 1): enables, EXP PMID:12711671; EXP PMID:32075755; IEA; IBA
- ELAC2 (elaC ribonuclease Z 2): enables, IEA; IBA

Complexes and other annotated entities (1):
- Mitochondrial RNase Z complex: enables, IDA PMID:39516281

Identifier: GO:0042781
Synonyms: 3' tRNA processing endoribonuclease activity; 3' tRNase activity; tRNA 3' endonuclease activity
Parent terms: is a tRNA-specific ribonuclease activity; is a RNA endonuclease activity producing 5'-phosphomonoesters, hydrolytic mechanism
